# UCK2

Organism: Homo sapiens
Source: miEAA, miRTarBase mature

microRNAs (53):
hsa-miR-6165, hsa-miR-92a-3p, hsa-miR-367-3p, hsa-miR-6828-5p, hsa-miR-25-3p, hsa-miR-548an, hsa-miR-4712-3p, hsa-miR-6768-3p, hsa-miR-1252-5p, hsa-miR-4722-5p, hsa-miR-6804-5p, hsa-miR-218-5p, hsa-miR-6865-5p, hsa-miR-222-5p, hsa-miR-4533, hsa-miR-6802-5p, hsa-miR-34a-5p, hsa-miR-648, hsa-miR-361-5p, hsa-miR-199b-3p, hsa-miR-143-3p, hsa-miR-140-3p, hsa-miR-142-3p, hsa-miR-24-3p, hsa-miR-518a-5p,
hsa-miR-3927-3p, hsa-miR-527, hsa-miR-4484, hsa-miR-199a-3p, hsa-miR-646, hsa-miR-363-3p, hsa-miR-4779, hsa-miR-6835-3p, hsa-let-7b-5p, hsa-miR-6831-5p, hsa-miR-4770, hsa-miR-4433b-3p, hsa-miR-92b-3p, hsa-miR-3129-5p, hsa-miR-6088, hsa-miR-936, hsa-miR-4710, hsa-miR-3154, hsa-miR-5681b, hsa-miR-1289, hsa-miR-32-5p, hsa-miR-122b-5p, hsa-miR-548aw, hsa-miR-4755-3p, hsa-miR-5092,
hsa-miR-4422, hsa-miR-3611, hsa-miR-6815-5p
